Organism: Sus scrofa
Source: Gene Ontology annotations
Aspect: biological process
Evidence codes: IBA biological aspect of ancestor; IEA electronic annotation

Genes annotated directly (4):
- MRPL44 (mitochondrial ribosomal protein L44): involved in, IBA; IEA
- TSFM: involved in, IBA; IEA
- GFM1: involved in, IEA
- TUFM: involved in, IBA

Further genes annotated to more specific terms (3):
- MRPL58 (mitochondrial ribosomal protein L58)
- MTRES1 (mitochondrial transcription rescue factor 1)
- MTRFR (mitochondrial translation release factor in rescue)

GO term: mitochondrial translational elongation
The successive addition of amino acid residues to a nascent polypeptide chain during protein biosynthesis in a mitochondrion.
Identifier: GO:0070125
Synonyms: mitochondrial translation elongation
Parent terms: is a translational elongation; part of mitochondrial translation
Child terms with annotated genes: rescue of stalled mitochondrial ribosome (3)
